Transcription factor: CHD2 (chromodomain helicase DNA binding protein 2)
Organism: Homo sapiens
Source: TFLink, small- and large-scale evidence (part 1 of 4)

Targets (13138):
DDX11, ZNF286B, GPANK1, NEIL1, RIMOC1, LYSMD4, ZNF695, TAFAZZIN, PCYT2, PABIR3, TXNL4B, CRACD, RNF139, BCL2L10, ZNF593, KAT5, FGF14, IRF3, ASPG, DIO1, CAPG, FAM20B, ADGRG1, MRPL16, TBX6,
WNT7B, SLC16A7, CEP55, H2AC6, NPB, KCNQ1, HOXA5, PDE6G, FAXDC2, PITPNM1, TEX14, EIF3F, PODNL1, SHE, STX2, FST, ADAM18, CTDSPL2, ABTB3, UFL1, CYB5R1, A1BG, UCP3, C1QC, KCNN3,
TACC1, MYH7, MAN1B1, RBM45, FNDC8, GGACT, ACOX3, PARP16, C16orf95, ZMYM5, PIKFYVE, MRPL43, POLDIP3, NKAIN4, LARP4, EIF4EBP3, ANO8, H2BC4, TRMT2B, STAMBP, CLU, KLF7, CA5B, NCF4, TAF10,
NACC2, MAP2K3, FAABTP, FOXC2, NUP214, GAD1, SPTSSB, TIMM22, UIMC1, ZNF212, ZFP91-CNTF, FBXW7, ZC3HC1, PCSK4, MAP3K13, LINC02961, ADGRB2, KDM2A, FNBP1L, MMP2, PHF14, EOLA1, SOS2, FXYD6, R3HCC1,
EBF1, RAB12, CD28, COMMD4, STRIP2, SRC, ADORA2B, TRIM69, CCDC33, HERC6, PAX5, RIOK2, ZNF276, UBE2E2, SLC52A2, SNX33, PLEKHF2, RPL36A, RASGRP2, SPATA2, CD8A, NRCAM, MCTP1, C5AR2, UBE2E1,
LTA4H, SKAP1, SCYL1, SCLT1, COMMD1, CDH13, FAM222A, MRPS7, PREPL, FAM163B, YWHAZ, PMPCB, ZNF423, CENPA, BMPER, EID3, RCN2, BCR, GNPAT, DOLPP1, USP33, SERPINB5, DHODH, TMEM192, NCAM2,
EZR, GCC1, HCCS, TAS1R3, CUL3, PRAG1, PPP1R7, MAG, QTMAN, IL34, ART4, NTRK1, SERINC4, CELF3, PANX1, XPA, CXADR, ZNF846, MAP3K5, TMEM203, HINT2, SCAP, SEPTIN11, ATP2A3, COX7B,
KDELR1, TASP1, FAM43B, INPP4A, BSDC1, NHP2, ZNF100, VCAM1, PDRG1, ISYNA1, PIM2, TRIP12, LCOR, HYCC2, RABEP1, CHMP1B, RMI1, AK8, LAMB3, ARFGAP3, L1CAM, SIX5, HCN1, KIF21B, FSD2,
B9D1, WLS, HILPDA, GTPBP1, P2RY10, COL12A1, ANKRD1, CFAP61, KANK2, TMEM230, NDC1, RER1, P4HB, LAMB1, SNRPN, UBTF, STPG2, TRIQK, RRS1, AMN1, SIPA1L1, ARHGEF28, AKNAD1, STXBP4, ZNF630,
ECI2, SRSF4, RAD54B, GFRA2, ZSCAN20, HMGA1, GOT2, NUP98, MRPL36, GABPB1, ELL, SLC2A9, PINLYP, SS18L1, GNL3L, ABCB6, LIN28A, ANKRD37, PLIN2, MINDY3, GCM2, DNAJC22, GFER, CLK4, SLC12A4,
ADSL, GJB3, STIP1, ITGAE, TOMM5, HMGXB4, CNTN1, SLC6A8, AP4M1, OTUD7A, NFATC2, LRRC8C, DHX40, MAP3K4, LDB1, FGF19, PTPN7, DAND5, ITGB1, ALKBH5, BIN3, C17orf58, ZDHHC14, SNX6, ZNF367,
GANC, PLCH1, PERP, KMT2D, ERP44, MEST, B3GLCT, ADSS2, ZSCAN12, GALNT1, BEND6, ATP6V1G1, PFKFB3, KDM4D, TFDP2, NDE1, HAUS6, TMEM101, SHANK3, DYDC2, DCXR, MIDN, SLC25A24, KCNH5, TNFRSF10B,
NR4A3, SERPINE2, ACSS3, LEPROT, SLC25A38, TMEM245, PREP, VPS26C, KHDRBS3, PPM1N, MSANTD3, RRM1, FREY1, CLASRP, SH3BP2, ADCY10, ZNF333, OTOP2, MIF, OTUD7B, CALR, GLIS3, REPS1, SFTA2, ZNF605,
SETX, CDC20, MIXL1, MED30, SRRM1, ARPC1B, ENTPD6, CTPS1, ABHD8, EFNA5, METTL3, ATMIN, ISOC1, RNF168, RETREG3, GPCPD1, CAND1, IQANK1, TMEM45B, MAGEA12, CROT, TEX10, MTCH2, ZNF23, FBXW4,
EIF6, DARS1, E2F6, PSMC3IP, APBB1IP, TPRKB, YTHDF2, MSANTD2, CHRM3, TPRA1, CCDC22, TRAPPC14, PDCD2L, MYNN, ZNF486, SMG9, NSD2, AP4E1, MAP2K5, TAOK3, MAPRE3, U2AF1L4, SENP6, SEMA3B, HUWE1,
FAM227B, MRPS11, EXOC3L1, CACNA1S, SF3A1, RFTN1, FTO, PHF21B, POLR2M, ABCC5, FOXO3, SINHCAF, NUDT2, ZC3H11A, GPKOW, CYP39A1, C11orf86, FKBP2, METTL21A, CRYBG1, UBA1, HTD2, ERCC3, ECHDC2, CNIH2,
DACH2, H2BC21, RGS11, ZNF865, ARHGEF18, SLC25A16, C3orf38, MED7, REEP5, TBX10, BTBD16, RAB5A, SNX25, SLC25A46, BABAM1, CCL5, POP1, SLC2A8, HARS2, CBX4, NRP1, SPATA6L, RILPL1, SMIM43, HRAS,
SLC12A5, CASP7, CKS2, PTPN18, CBARP, PFDN5, PRKN, DEF8, CIP2A, SYCP2, APOLD1, HS3ST3A1, TSPAN33, LYPD3, MX2, FCHSD1, ADAM15, VRK3, CDKN2D, SMARCB1, SGSM2, CREBBP, ZNRF2, CLHC1, TTC31,
ZNF473, PAICS, CRYZL1, UBTD2, SNX12, SEC22A, MTHFSD, DERL1, BORCS6, EIF5, PLXNB2, WDR1, FUNDC1, PTK6, C8orf88, ASB6, ABL2, PDE4D, HTR3A, TSPYL6, MUL1, CLCF1, COX19, HNRNPLL, TNNI2,
FGF5, AP3D1, TTC14, CD274, ZNF257, CDK16, ABCC1, PHOSPHO1, ALG12, WASHC2C, SGTA, RAB10, ST20, CREB3L3, KIAA1549, CCDC116, FCGRT, NUDT17, CCND2, UBAP2L, USP19, GXYLT2, PPARD, REXO2, ASTL,
DOK7, NMB, FAM89A, ACADVL, ZNF644, XRCC1, ACTL6A, DNASE1L3, ABCG5, SLC35E3, UBIAD1, RAET1G, TMEM108, PICK1, IKBKE, XYLT2, DTWD1, C1D, ESCO1, RNF216, CHD1, TOMM40L, PHF2, DRAM2, ZNF888,
ZNF835, POGK, TP53I3, GNAS, GRIK4, SPNS1, RPS20, TNFAIP1, BDH2, POU5F1, RSPH3, SPICE1, EXOSC1, ECT2, ZNF597, ZNF280D, CPSF3, SPG7, TP53BP2, PDCD5, RNF227, GNL1, OTUD1, ADGRA2, LRP8,
NOCT, C11orf24, ENTPD2, LHX2, POLR2E, OSBPL2, ZNF101, COL4A6, ETV5, ACTR2, CILK1, GNPTAB, SUCLG2, IFFO1, MTIF3, BCL2A1, ZNF66, HIGD2B, S100A14, CEP120, KCNK12, SLC39A3, GPR20, WDR49, STRN4,
RETREG1, PRSS12, ZNF780A, TPGS2, CRTC2, RFX2, HIF3A, DCLRE1C, ACVR2B, COG6, S1PR4, LEFTY1, CPD, ZDHHC12, POLD3, PRND, GINS3, ADGRE5, FAM120A2P, ARL2, SMARCD1, LYN, SDC1, AOPEP, BRD10,
FAAP24, ARFIP1, PTCD1, EIF3D, MEGF6, CSGALNACT1, SLC29A1, AMT, TBC1D8, PIP5KL1, LMF2, DEDD, SLC22A11, CDC42BPA, TUFT1, ZNF649, NSUN4, SF3B5, LRRC34, HBP1, ZC3H8, MSL3, GNG5, CHAMP1, ARHGAP42,
LOX, NKAPD1, IFT80, UBL7, EBP, EPHA6, TTC6, CDKL3, UCN2, LAG3, TNFSF12, CASTOR3P, TSGA10, NUDT14, TRIM6, SDHC, USP37, RBM7, SWT1, IDS, PIWIL4, CPT1C, CELSR1, CCL3, TMPO,
CSDE1, INKA2, MKKS, BTBD1, ARPC5, COQ10A, MEN1, MMADHC, GDF5, TULP4, LCMT1, SPEN, DEPTOR, CDCA5, FES, COPS5, INVS, MASP1, SLC30A9, SETBP1, RPS6KC1, AGMAT, SUMO2, INIP, DDX5,
CEP152, GCN1, STT3A, TUBGCP5, NRXN2, NLRC5, PPWD1, ZSWIM7, PPP1R42, NCF2, CHD2, TTK, PRKCA, KANTR, SPAG9, NAPG, FASTKD1, SLC20A1, PPP1R21, ZNF394, THADA, DNAAF1, CHMP2B, POLH, TUT7,
ING1, POLR2K, DONSON, FGFRL1, CCDC59, NUDT6, KCNH8, PADI1, GTF2H1, SETDB1, FAHD2A, GATA2, TINCR, ZNF493, VAMP4, CPNE5, GALNT11, LMOD1, MZT1, TEX2, SMPDL3A, CNPPD1, HACE1, ANPEP, BCL2L1,
PCDHGA11, POLR3GL, CXXC1, DDX60L, ABCA10, CNBD2, ANKRD18B, HARS1, C22orf39, DPH6, MCL1, MKI67, PARP12, TMEM33, EPHX3, FBXL19, KCNG3, SPC25, RFX3, IFT46, ZNF581, TSPYL5, ZNF416, PSORS1C1, TNS3,
CRISPLD1, PIM3, PARP4, DEAF1, DNAI3, LNX2, ALOXE3, CMTR1, PRORP, SMIM10L1, EPOR, C17orf113, ADAT3, RNF166, GRAMD2A, ADAP2, GNPTG, GTF3C5, RNF125, NANOS3, HRK, COLEC11, FGFR1OP2, CDC23, FHL2,
CES3, GNG12, ELAPOR2, BRI3BP, RELCH, RAPGEF2, ABHD14A, SNRNP25, LOXHD1, TRIM26, UNC80, GCNT1, CDK14, RCL1, UNC5C, OTX1, FTCD, C1orf216, NBAS, FCMR, COL16A1, DBI, MON2, GAB1, TLE2,
PUSL1, SRP68, TLDC2, SPSB3, DNAJC9, SCMH1, TBPL2, ADAT1, SFXN3, STX5, LITAFD, SOCS2, MED6, FN3KRP, UPF3A, TRMT44, FAM219B, SRSF3, NIFK, NT5C2, COX6A1, ATP2B1, MTPAP, EGFR, ZBTB47,
RPS27A, NT5DC2, PEX5, MRPS12, STYK1, CTBS, ATG10, PDHX, MRPS30, DDX39B, PRPF19, AHCYL1, C19orf73, SCOC, ZNF85, CREBL2, NBPF12, BBS7, SUMF2, NUDT4B, SENP1, DRD1, POLR2I, WDR83OS, C4orf33,
TMA7, PHF10, LMBRD1, FAM3A, TBX3, SRF, CDH2, NEIL3, GNGT2, USP7, ATP6V1H, KHDRBS1, RPLP0, KIRREL1, ZNF445, HLA-C, TLNRD1, VWC2L, MGME1, MFSD11, DPH7, KLC4, ZNF850, KIAA1755, KIAA0753,
NFRKB, TIMM8B, PEX13, DCAF6, ANKRD23, SLC11A2, LIPE, GRAMD1A, FBXO24, GOT1L1, GALNT12, RPA2, ATN1, TRIM5, TSLIG3B, NEURL2, USP22, ITGA9, SPEG, HDGF, FKBP9, LNPEP, ATAD2, SANBR, GLIPR1L2,
PEAK1, TMEM219, FANCA, STOX1, FMO4, SCYGR1, ELOVL5, CABYR, SH3KBP1, PPM1D, R3HDM1, MGST3, PSMA7, PRKAB2, KLHDC7B, ZCWPW2, C18orf54, SLCO2A1, THUMPD3, HS3ST1, USP38, ANP32E, CCR6, IFT88, PMP22,
XAB2, KPNA3, TMT1A, VTI1A, CCDC66, SEMA4F, DLG3, WRAP73, SERP1, BAP18, USP43, STK25, PRKAG2, LINC03042, B3GAT3, MYT1L, CD99, TLCD4, MEX3A, ARNT, SIRT5, TSR2, INAVA, PSMD5, CD7,
RRAGA, ZNF44, ZNF491, GPR161, PABPC4, DTNB, GNB1L, ZNF502, CDC45, CLP1, GRXCR2, TGFBRAP1, MTMR14, TTC3, KCTD13, GPT2, ZNF180, APH1B, EMC7, NUP43, PPP5C, MAPK7, FAIM, RPL24, CCDC47,
SKA1, SYNGR3, HNRNPA0, CHST15, DDX51, TRAJ45, P2RY2, DCTN4, FBXO41, ARNT2, TMED2, PLEKHB2, CCDC83, CAT, TADA3, WTIP, TGFB3, DHDDS, CLDND1, THAP7, CDR2L, HIKESHI, SMAD3, BANP, STX6,
GCFC2, WDR76, ABCD1, SALL1, MEX3D, ZNF543, TRIM24, ADAM10, EPN2, AURKA, PAIP2B, GOT1, POLR2F, ZBTB20, SLC22A3, INPP5K, TTC5, STRADA, ZNHIT1, SYNJ2BP-COX16, RNF41, INSIG2, HMG20B, BAHD1, ZNF71,
SLC36A1, GSK3B, BICD1, TIMM44, XTBD1, SUCO, VPS4A, GAP43, LRRC37A3, NT5DC1, NKPD1, CPPED1, RPUSD4, CTNNBL1, CFAP298-TCP10L, UBAP1, SMKR1, TAB2, IARS2, CMTR2, DLX6, HYDIN, EIF2B1, LOC101059915, FZD2,
CLEC16A, ARID4B, WEE1, MYADM, CLBA1, BID, ZNF575, CCR7, ATP5ME, NOL9, ATPAF2, DDX50, EVI5L, OSBPL3, GID8, DDO, EXOSC2, SLCO4C1, NKD1, C1orf50, KLC2, MOCOS, PNMA2, RCBTB2, KCTD15,
PSMD3, HECTD3, ANKRD40, CLIC4, SYTL1, COPG1, BLCAP, PCDHGC3, ATG13, CREB3L1, ZNF782, DDX20, OXSM, GLRX5, POC1A, PRRT2, LRFN3, HEXD, HSPA2, USP12, FBXO44, DUSP8, DNAJC25, HMX1, DEPDC5,
DCTPP1, TMEM128, F10, FBXO25, SNX5, SKP2, PNOC, TRAPPC2, C10orf143, ZNF219, APOC4, KCNK13, VAV2, PURA, PPARG, PCDH15, CSRP1, DNAJB13, PROSER2, LNX1, BORA, PCDH8, ERICH6B, SMARCA1, IMMP2L,
NPM3, SH2D4A, JMJD6, HOXB5, ZNF667, DNAJA4, USP42, ARID1B, SAP18, CEBPG, CKAP2, CERS2, TARDBP, VPS35L, ZNF566, EID2, RPS19, CAMTA2, ATF3, ZNF460, BRCC3, GDF7, MRPS18B, CCDC27, PMEL,
ABLIM2, CCDC91, LRRC75A, C2orf68, TAGLN, ARMC10, FBXO9, SLFN11, YPEL4, HOXA1, RRP1, CD63, ITGA3, USP9X, PPP2CA, CPE, CLCC1, C2CD4B, SPCS3, PHYH, PPP1R12C, CAPNS1, MTHFD1L, EPHA2, CYB5R2,
PIH1D1, TALDO1, GHDC, CHST10, MDN1, EMC9, NR2E1, PCBP3, NDUFS6, LRR1, PRPF38A, ZNF428, SAR1A, VEPH1, RHOT2, PLEKHJ1, SQSTM1, ACADM, CCDC175, RPL3L, ZNF496, DNAAF19, MEAF6, SCD, SEC13,
ZNF136, ESCO2, RNFT2, GRIN1, NEMF, IL15, MXRA8, FEM1A, LRRIQ1, ZRANB2, HNRNPUL2, DICER1, NHLRC4, ARHGAP32, STON2, SLC66A2, FOXC1, NUFIP2, FHOD1, TMSB10, NR3C1, ABCD4, PPIA, SEC61G, MAP4K3,
AGAP1, RASSF9, PIK3C2B, FOXS1, FEM1B, FURIN, GALNT18, GALE, MYL12B, NAA50, GNG13, TCTN3, VSIG10, EHHADH, RNF152, LOC441493, ABCC11, SPPL2B, SHC4, TMEM181, LRRC26, ICE1, TRIM38, SELENOO, NTN1,
PEPD, SH3RF3, KRTDAP, DBH, CIMAP3, TBCB, YEATS4, ABCC12, CAMK2A, FAM168B, GFAP, TMC5, SEMA7A, KIAA1671, LCORL, ZFP64, CCNA2, ADGRA3, TBC1D30, EEF1E1, PPA2, WDR5B, RPL36A-HNRNPH2, NACC1, RWDD3,
KRABD5, KIAA0825, TCIM, BPHL, VSIR, GALNT4, BTG3, PAAT, HIF1A, MB, NYAP1, PLA2G2D, METTL2B, BRCA1, PIN1, S1PR1, ZSCAN29, FNTB, TERF2, AKAP8L, ADAMTS7, TIGD5, ZNF320, ZNF90, ALX1,
ADAP1, TIMM8A, TNS2, SEC61A1, CBFA2T3, SYT10, JMJD4, MPZL2, EIF4A2, SGMS2, SCML4, DRC10, IL9R, CDK5, GOLT1B, INHBA, AFG1L, DEPDC7, SLCO3A1, PLCH2, ZNF404, TRIB2, FAM76A, TRMT5, RAD9B,
ARL11, PHACTR2, AMIGO2, HSPBAP1, EZH1, TSLIG1, COXFA4L3, CLYBL, NUP107, CAPN15, COA7, ZNF34, RELL1, MCUB, SH2D3A, PTGES2, TPRG1L, PIGA, RGS5, TMEM205, NOVA1, ZNF322, RELL2, SETD6, ZNF527,
MDM4, CRACR2B, TLK1, BIRC7, CHMP3, BAG1, WDR17, DSCR8, ITFG2, POR, IFT140, GNMT, FAM3C, OXA1L, ITGB4, APAF1, YBX2, PLLP, NET1, DUSP5, TMF1, HMGN5, KCNIP2, WDR24, LARP4B,
DNASE1L1, GCKR, TRAJ46, MUS81, MAP1LC3B, EVA1B, CD79B, KRT18, INCENP, STEAP1, ROBO2, GYS1, TBPL1, PSD, ACHE, MYO19, TMEM131, WDR27, KIF3C, ANKRD44, ZNF609, ZNF653, EIF2B5, ANAPC2, CENPO,
H2BC17, NPEPPS, POC1B, CCAR1, HERC5, SORCS1, DDN, USP34, MAP1A, PPP6R1, TRMU, TMC8, MRPL51, MRPL28, RPP21, CLIC1, MAD1L1, ENKD1, RHCE, FH, IL1R1, HCFC2, CHD8, FAHD2B, GSTA4,
UBALD1, HDAC9, NOB1, PLPP2, CLPP, POFUT3, KANK1, ZNF800, RPRD1A, UFSP1, UTP18, AIF1, TPGS1, SLC6A15, CWF19L2, RNASEH2B, SFRP2, ZNF688, CHCHD2, MMUT, DUS3L, SERPINF1, DHRS7B, PEX11G, NANP,
LRRC42, WDR54, IFNAR1, STK11IP, FAM47E, VEZF1, TGIF2, SLC46A1, TRIM9, FAM114A2, SNRPB, CEMIP2, ZNF395, RECQL5, PSMD8, P2RY11, RHOB, ZNF512, ZNF362, CCNF, OS9, MIER1, IRX5, MTFR1L, SOX18,
LTBR, CCDC43, KLLN, NALCN, CXCR3, POU6F1, COA8, CTNNA2, ZNF658, KHDRBS2, SAP30L, ARHGEF1, YDJC, FCHO2, SIM2, ZFP62, KHDC1, ATP5PD, EARS2, MCM9, CHSY1, ABCB10, SCLY, BTBD9, CDPF1,
CCNDBP1, ATP7B, FOLR3, KIF1B, SPTY2D1, SRM, RNF215, LZTFL1, MAPKBP1, DCPH1, RPL29, COX7A2, CHTF8, CLGN, ARPP19, TUBD1, ZNF598, WNK2, PCDH18, EVL, NUDT4, DRC5, TMEM102, SLCO1A2, PIGH,
HECTD1, MDP1, DAPK2, EXOC6B, KIZ, ATF7-NPFF, SGSM3, PUM2, CPNE7, BKGD, DLC1, MAN2C1, DOP1B, GRSF1, FANCB, LRRC61, CDKN2C, DDR1, AIMP2, GIGYF2, SLC14A2, IFNGR1, BTRC, MMACHC, DOK4,
EXOSC5, MED12, NFE2L1, RORC, HOXB2, ZNF700, CRLF2, ABCC4, KDM5D, POLR3E, KLHL26, AFAP1, ZNF20, TSTD1, NR1H2, DPY19L4, YIPF1, MRPL30, ARHGAP11A, RNF169, TOMM20, TMED7, TCTN2, RENBP, LMTK2,
UCKL1, STPG1, URM1, MTF2, NXT2, FEZ2, PSEN1, IL17RD, POFUT1, NFAT5, BCL2L13, KLHDC1, TLN2, RUNDC3B, PIK3IP1, MICB, FKBP1A, KREMEN2, CCDC148, RIPK4, ZNF875, TUBE1, ARL17A, KLHL9, CENPE,
NAA35, FBXO45, MPV17L2, MPP1, ALDH1L2, SKIC8, SPECC1, CRIM1, PDCD11, CHMP6, COQ5, IFT56, GMFB, FZD8, TRIM23, SHC2, MALSU1, PIF1, PIK3R3, VCL, SH3TC1, BDKRB2, PGBD5, SMIM26, GH2,
ZNF37A, DVL1, GLE1, ERN2, ZMYM3, GSTZ1, MARCKSL1, LYPLA1, GMNN, GPATCH2L, TMEM87B, TIMP1, MRPS15, SCG2, CCDC38, ADGRD2, ZNF691, CHAC1, RPAP2, CRELD1, NFU1, ERLEC1, PGM2, CCNQ, DYNC2I1,
IDH3G, DOLK, ZNF114, PLEKHM3, MAPK3, GRK5, PDZK1IP1, KCNK7, ALDH6A1, DERL3, KANSL2, ONECUT3, TOB1, RAB8A, PRKAR1B, RHOBTB2, TNFRSF6B, PRDX4, GPR153, NGDN, ARFGEF1, RBM8A, TMEM129, CBY1, ZSCAN5A,
POLR2H, NLRP14, TUBA1B, TTC1, SMG5, GRB7, SIAH1, RCOR3, NCOA4, ENTREP2, APH1A, NAPEPLD, STK4, SYDE1, SGPL1, DENND11, FTSJ3, ATCAY, FAM107A, HBG2, HIVEP1, CDC34, ADD1, CARHSP1, MAD2L2,
ESPL1, HSP90AA1, DNAJC2, MYO1F, ZNF32, DDX49, ATG101, SARM1, FAM204A, GPR156, UBE2V1, TBCC, PCYT1A, UPK3B, SUGP2, FLT1, SNX29, RNF151, ZMAT5, RPS6KA3, MBD4, PINK1, GPN3, PLIN3, LHFPL5,
AGBL3, WDR62, TFIP11, OSBP, AGO2, PLAT, C5orf34, STAB1, MRPS22, SPSB4, ASH2L, TGFBR1, KIAA1958, TADA2B, YY1AP1, EIF2S2, SVEP1, ZNF638, SDSL, DNAJC27, TKFC, TFR2, H2BC5, UBE2D2, ZNF429,
NOLC1, SBF1, GFOD1, LIMCH1, PLSCR2, CASTOR1, ARFGAP2, ACSL3, TLL1, PACS1, PPP2R1B, TMEM198, RBFOX2, BCS1L, CENPBD1P, C15orf40, CCNYL1, CCL4, SSX1, ELMOD3, ZNF92, YARS1, EML6, CDKL5, B4GAT1,
ZRSR2, P4HTM, IL10RB, GUCY1B1, DPH1, ENO3, ZNF84, VWA8, ZNF213, GRINA, LRRC56, IGSF3, C11orf97, BRD7, THAP4, C1orf74, LPCAT3, SNIP1, RBM34, PPM1K, PRR14L, RAD51D, BDP1, PNN, RPH3AL,
COL9A2, ABHD11, HLX, ZBTB8B, TRIB1, BET1L, CALCOCO2, ZWINT, DERA, ATPAF1, PSMB8, PYM1, IRAK2, ANGEL2, JPT2, RNF39, ESS2, RFC5, VTA1, PCID2, GPER1, CCDC186, NNT, PPP1R27, EIF2AK4,
CIAO1, ABCA3, ACBD5, CTNNA1, CACNG7, STARD9, ING3, LATS2, RDH11, TP53TG5, OGDHL, STK17A, IDH1, ADD2, RPP25L, HIRA, ZNF3, TPRN, SBK1, ORAI1, PTPN2, PPIL1, HJURP, ETFA, VAMP1,
CHRM4, STX18, MCFD2, NKRF, GLCCI1, ALMS1, AMIGO3, CTHRC1, BFAR, ATP13A4, OLIG2, DQX1, SCAF1, TOMM40, MAST4, SLC25A44, EPHB1, CCDC7, CCN3, SYNRG, SMAP1, KIF2A, LLGL1, CDH10, ADAR,
ISLR2, FGR, SNRNP48, ARSA, TEKT3, ATP5PB, SLC35E1, FGF22, MICU2, TGFBR3, HMGCR, ZNF230, CHMP5, RASA4B, CSTF2T, SNAPC2, OXNAD1, GATAD2A, HS3ST2, SIPA1L3, C1orf56, TSLIG2, TBC1D22B, KATNA1, VAT1L,
CSNK1A1, PLCG1, ANP32B, TMEM41A, SMG8, CNOT12, SLC45A3, DCBLD2, PSMA2, TCF15, UNC5B, PHKG2, NSMCE4A, JMY, FAM161A, EPHX4, ATP6V1D, PSMD13, YOD1, LZTS3, TNFRSF17, SEC24A, PRUNE2, ACP6, GJC2,
CEBPA, GINS2, CISD1, WNT5B, TRIM28, CDK18, WDR45B, CNTNAP2, PRSS36, TSNAXIP1, ZMYM1, ARHGAP40, XIAP, CASP9, INTS15, NUDCD3, ZNF526, USP24, SYNJ2BP, BRICD5, ITM2C, TAPBPL, FIBP, NUBP1, NMT2,
GTF2IRD2B, PRIMPOL, KCNH2, ZSCAN23, SRSF8, CCL3L1, LARS2, NXPE3, CENPQ, SORCS2, ECM1, AFG2B, NOTCH2, AGAP3, ALDH5A1, CIB4, COL14A1, ZNF580, SPECC1L, SCGB3A2, ZBTB40, NFKBIZ, POLR1A, PSMB4, NUTF2,
MBD2, RSRC1, ZNF134, PIEZO2, LUC7L3, FLYWCH2, EFNB2, IRS4, PABIR2, ZNF254, VWA5B1, GSE1, PYGB, PANO1, STRN3, SPC24, ATAD1, CLK3, ERF, NPR1, DDR2, VCP, BBS1, CMAS, PTPN12,
AQP10, POLR2G, CIART, TMEM256, FGF11, HESX1, PPIL2, AHSG, ABHD15, JPT1, FARP2, KMT5A, TBL2, ADNP, MOSPD2, BLVRB, ADAM8, TBK1, VSTM2L, CCDC127, F5, MICALL2, TMSB15B, ACP1, RIC3,
PRR12, LIN7C, SEC14L2, RTF2, TRIM35, CATSPERE, GLTPD2, CIB2, SP100, MORC4, JUNB, CORO7-PAM16, GPBP1, TRAK2, PRDM11, EMP3, COL4A5, TRMT10A, NUP188, RPS24, CUX1, RAB23, RHEX, MED31, SLC6A19,
SATB1, IER2, AFAP1L1, GPR176, PGGT1B, ADTRP, RBM38, ATRAID, ICA1L, TXNRD3, GNAT1, TAF1B, CREB3, ZNF841, SUPT3H, FAT2, TAF12, FAM228B, RPP30, NDUFB6, ANKS1A, SCHIP1, DGCR2, C17orf67, THSD7A,
GNAI2, SLC25A13, SLC10A4, FAM120B, WDR86, LHPP, POU4F1, LSM6, GRN, RTL8C, TMEM123, DPM3, KLC1, PHKB, MFAP2, NCAPD2, TTC32, FNTA, MTMR9, EIF5A, NDOR1, GLA, EFCAB11, FRMD3, CFAP95,
C1QTNF1, CCDC107, MEAK7, ZNF836, CYRIB, TPMT, ZNF174, GTF2B, DIMT1, ZFPL1, MYOM1, DHCR24, TERF2IP, ROR1, RAD17, NRF1, PCGF2, SHLD3, ANKMY1, CCDC88B, HPDL, KIAA2013, PWWP2A, GGN, MICOS10-NBL1,
FMC1, BMPR1B, SCAMP3, ZNF564, RPL18A, TIMM17B, LYSMD2, BICD2, NAXD, CCDC92, FASTKD5, ASPSCR1, DUSP13B, EDN1, RPS18, THAP5, SPRYD7, OSTC, ODF2, NCALD, RAP1GDS1, CCPG1, CA9, WBP1L, THTPA,
SLC30A6, TRIM29, ROBO3, ELP6, CFD, OST4, SAXO5, RORA, CYB561D1, PRRT3, DUSP1, CASTOR2, DGUOK, CRABP2, FBXL18, RWDD2A, MAST1, SLK, PIK3C2A, ZNF674, FAM120A, H2AC1, PALD1, UQCR11, SPAG6,
ATG4C, TYW5, C6orf52, CCT6B, LIX1, RAMAC, RUNX1T1, NDUFA11, FASTKD4, CEPT1, YES1, CDK9, KIAA0232, PPP1R3E, TMEM243, ACADS, CNOT11, ZNF622, RASA2, HDIP1, JUP, PPP2R5C, YIF1B, SGIP1, MAP9,
FBXW8, PAIP1, ENY2, EEF1A1, SFPQ, C6orf15, PGAM1, CYSTM1, TMEM106A, YIPF6, TLCD3A, HOXC4, GPC2, TSPAN15, TARS2, SOWAHC, SH3BGR, GBA1, DAGLA, SLC25A20, AHNAK, MPC1, C2CD2L, PDE1B, IMPACT,
HOXD8, TTC33, PPP6R3, PDZRN3, MYO9A, SHMT1, CCDC78, PXN, TENT4A, ZNF77, GPR21, RPL7, C19orf81, ZNF528, CCNJ, STOML1, R3HDM4, PLOD3, ADGRF3, ZFP36L2, TELO2, APELA, TPP2, CELF1, RPS17,
NAA80, AIP, GLT8D1, EFCAB12, NDUFS8, HAS2, MAK, HSDL1, FIBCD1, WIZ, PML, SLC16A13, ZFAT, CGRRF1, NHLRC1, ZFYVE1, PPP1CA, FOXA3, POLR1H, NPAT, ASCC2, CIPC, DNAJB1, ST6GALNAC5, FAM120AOS,
CYP2W1, CNOT10, IZUMO1, CC2D1A, ARG2, ARHGEF11, GABBR1, DHX57, SLC29A3, IDI1, AGPAT3, ESRRG, TNNT1, CMTM3, ZNF556, CARF, XRCC5, RNF213, SRSF2, BAHCC1, TNRC6A, TMC6, KIF16B, GPATCH11, COL4A1,
RAB25, FRG1, PIBF1, ISCA2, DLEU7, PPP1R12A, EXOG, TFEB, ATP5MC3, L1TD1, ZFP28, LIN9, DEGS1, TP53I13, PPP1R3B, KRTCAP2, BATF3, ACP4, SMAD6, PTGR3, TAF1, NEURL3, ZC2HC1A, SNX21, TSPYL1,
SYT8, SMAGP, LRRC37B, ACTN4, RSPH4A, ZMIZ2, NRDC, C14orf39, ACOT2, FUOM, CFAP161, ZBTB17, SMC1B, RAB11A, NHS, SDC3, IGDCC4, CENPS, RCSD1, MCAT, COL13A1, TYW2, RASSF1, ENOX1, NEMP2,
TRAPPC2L, CWC27, GLI3, GALNT15, TWF2, NAAA, CHN2, ACAD9, CPTP, OTULINL, TGFBR2, SNX4, TBC1D22A, GOLGA1, VPS54, FARSA, GGT7, CNIH1, TAP2, AASS, PLGRKT, C9orf43, RC3H1, AKR1A1, AKT3,
KRTAP5-5, DNAJC12, INTS1, AAMP, SNX24, FNBP4, CYP11A1, DMD, EP400P1, MAZ, NAA20, FZD4, C9orf40, SEMA6C, ICAM1, DAB1, CABP1, ZNF629, ZNF513, OXSR1, FANCM, HEATR6, BTN2A2, ZNF671, TIMM10B,
BRINP1, ZNF511, WWP2, CTSB, TXNL1, MGLL, ABCF3, ZNF207, KLHL24, VPS36, TNS4, FLT3LG, S100B, CHIT1, USP48, EPDR1, AKAP3, TMEM88, SYP, PRRX2, PLCB3, NDUFB9, LAPTM5, NR1D2, KDM3A,
ME1, RGL1, FRRS1, L3MBTL2, TMBIM6, IL6, TBX20, MRPL35, MLST8, SRGAP1, CD226, GMDS, CIAO3, EFR3B, FDX2, E2F2, TSEN54, ABAT, CLDN12, ANAPC15, AANAT, ANGPTL8, SLC31A2, SACK1E, NUF2,
CISH, ETV1, DLST, SQOR, ARL4D, DORIP1, FRS3, CETN3, FERMT1, SPINT2, RRM2B, CHMP4B, PSMB2, SPOUT1, MPDZ, SEPTIN1, SLC35D2, MTCL2, EI24, ARL2BP, CDK7, HSD17B4, PNPT1, ISM2, NUDT8,
AKAP17A, ALDH2, LGI1, FAM78B, NOD1, SMG1, NIPBL, TSPAN4, PIAS1, PLOD2, SLC66A3, RASGRF1, PDZD11, LRP10, SEPSECS, UQCC6, PRMT5, PRRT1, HSPE1-MOB4, KLHL7, CPLANE2, NEK1, MEGF10, ANTXR2, HOXC11,
MRPS2, CRAT, TADA1, C20orf204, HMG20A, HSPB6, ITPRIPL1, PRDX1, HMGB3, GSTO1, CEBPB, EFNB3, SRPK2, GJB7, MPP2, SULT1A1, SULT6B1, RSAD1, TPD52L1, TBL1Y, WHRN, POLR3C, DTX1, TM7SF2, RPP38,
OLR1, EFCAB6, ZHX2, ARGLU1, RTEL1-TNFRSF6B, RAB30, IL12A, STXBP1, ATP6V1A, HRH3, PMPCA, SF3B3, XPNPEP1, IL20RB, AGPAT4, BCKDHA, NDUFAB1, OR10S1, MMP23B, STAT2, TMEM132D, TESPA1, VSIG8, TBP, ADIPOR2,
KAT14, TMPPE, SRP19, EGR4, TDG, MIF4GD, HNRNPUL1, AVIL, ODC1, CNBP, SLC35F2, ZNF862, CCDC12, NOP2, TEX52, TEFM, DNPH1, PHKA1, VPS37D, AJM1, CCDC3, NFX1, ZNF614, BAG5, SFT2D3,
ZNF707, TRIOBP, ANKRA2, GEMIN8, MTA2, QTGAL, RPL23A, EIF4A1, GOLIM4, MAPKAP1, ACBD4, SENP3, TMEM238, TMEM250, BUD23, SHROOM1, TOP6BL, DDI2, NUP62CL, TANC1, APEX1, GBX1, PHC3, FNDC11, OAZ2,
GK5, SELENOI, SNORC, DDX47, RNF10, MITF, MTSS2, GFUS, MAPRE2, RAB4B, AOC1, ASNS, KCNN4, C5orf24, PPIP5K2, CLUH, LRTOMT, CDC5L, ZNF697, ZBTB48, NSFL1C, WDR93, ARFGAP1, MAP4K1, KCTD8,
ETS2, CITED1, PRRG1, ESYT1, TMEM44, C1orf226, RHOA, SCN8A, SYNJ2, NEDD8, PDCD1, COPS8, PUS7L, UTP25, SBNO2, ZNF747, TUBA4B, ANKRD49, DGCR6L, RALGAPA1, ZNF576, BTAF1, UBOX5, YBX3, ETV6,
UNC119B, CDC42EP1, OAZ3, SRBD1, SRRT, IRX1, RTL8A, NHSL1, MNAT1, GHITM, LPGAT1, DCTN5, C6orf47, CRELD2, CRIPTO, G6PD, SESN3, TNFAIP2, NXNL2, SUB1, NDFIP2, STAT4, TRBJ2-7, OPA1, S100A2,
DNAH1, TNPO3, SAV1, RNF141, FOXP4, DUSP6, KIAA1191, RAD23B, RNF112, NREP, TM2D2, HOXC12, RSPH14, SEC31A, HOXA6, ONECUT2, PRR3, EZH2, INAFM2, PTAR1, VAC14, FAM174A, TRAFD1, FKBP10, RBM27,
SOS1, RNASEK-C17orf49, MTMR2, TBCD, EPN1, PIGV, ALG9, SON, MMP15, DEPDC1, BLTP2, BLTP1, ASH1L, SLC9A7, MCUR1, TCEANC, SBDS, HNRNPF, PCM1, TDRD3, SAMD8, FBXL8, YTHDF3, NECTIN2, ASXL2,
ZNF506, SYF2, PHB1, RGS9BP, PBLD, DPP7, LPXN, FAHD1, ANKLE2, MRPL53, LDHA, CREB3L4, CNP, TUBA1C, ACAA2, ASPNAT, POU3F3, ARCN1, ZNF117, TBX18, MGAT4A, RNF11, CNST, TWIST1, CELSR3,
CHST3, ECPAS, KRT80, ZSCAN31, PDIA3, TSEN15, ZIC3, AGER, PHLDA3, MRTO4, MTFR2, MAGED1, CDKAL1, PDLIM5, PFDN4, ZNF8, REEP6, ZNF253, MPST, SLC33A2, RNF167, NIN, NSMCE2, LRRFIP2, CENPH,
RNF207, TAF15, PPP1R3F, CCDC138, ARID1A, ZFYVE27, EIF3E, C1orf174, SRRD, SNTA1, HGSNAT, SMIM10, THSD8, DHX37, TBX1, TMEM255B, CFAP119, PLS3, CCDC121, ARC, ZYG11A, STX7, SIN3B, RASEF, SLC9A5,
FARS2, ANKRD27, CCDC97, SYNCRIP, KIF5B, METRN, ATP1A3, CDYL2, HTR1E, YAP1, CHCT1, ZIC2, MTMR7, PNRC2, VRTN, ZFR2, NIPAL3, SLC35D4, CGN, ZNF783, COQ2, IL5, NIPA2, SPPL2A, MSTO1,
SLC7A6, WDFY2, DTNA, GPT, OSGIN2, AVPR2, CLDND2, ADPRM, NEK3, ASPHD2, HAUS4, GDPGP1, MAFA, RPRD1B, BRIP1, TMEM132B, ALG3, DET1, COPZ1, ELP3, CTDP1, COG2, SPATS2, COBLL1, MYRFL,
YWHAE, SLC39A14, DHRS3, RAN, HYPK, NPAS2, NCAM1, PHETA2, LMBRD2, DRAXIN, ZBTB3, AP2A2, CLDN1, H2BC11, SLC12A6, AFF1, MAGI1, MEX3B, GIPC2, LAMC2, PASK, NCOR1, ARF6, PODXL2, VIM,
CDK19, PTBP2, FUS, WDR82, NUBPL, ZNF195, SLC30A7, DDX19A, FHIP1B, COL4A4, OSR2, ZCCHC4, LINC02898, GTF2F2, GTF3C1, ANKRD39, MBD3, KCTD16, AVL9, ARHGAP33, AP1S3, QRSL1, NHERF1, SH2B1, CRYM,
ZNF516, TAF8, COP1, MOAP1, SIRAL2, KLHL8, PPIG, GLIPR1L1, CEP78, GAS7, P4HA1, CYB5R3, CANX, DDHD2, TOMM22, IVD, CCDC126, NIBAN3, TDRD7, TMPRSS3, PIP5K1A, DESI2, OR51B5, EIF4E2, ACSS1,
SLC6A6, ORC1, TBC1D19, FZR1, LRWD1, BICRA, ZNF587B, ARMC8, CCNJL, TTC23L, CLINT1, MYLK, MARCHF2, CDKN2AIP, ZNF541, ARL5B, ATP11A, TRUB1, TRA2B, PDK1, RHOU, CACNB2, PTPRU, SCUBE1, SHPRH,
MYOF, SLC35F6, GAREM1, PLXNA2, SAC3D1, METTL9, SLC3A2, ACIN1, LMO7, CLIC3, CEP295, MGST2, UBE2H, CFAP69, RALY, CNGA4, STARD5, C16orf46, IL16, ZNF681, FOXN3, ZNF280C, TMX3, PDS5B, MROH5,
ARFGEF2, WDR70, CTTN, NUDT5, PCYOX1, MROH6, ATP2B4, GLRX3, ASPHD1, FUT8, TATDN3, KMT5C, RHBDL3, ZBED1, GSTP1, SENP2, BRD4, EDN2, ATP11C, ZNF708, EDA, MTM1, MFSD8, SYNGAP1, ZMYM2,
SMG6, ATR, HELB, TRIM56, MNT, SIX1, MYO18A, ATG9B, UPRT, DDX1, GLRA3, FMN2, SHANK2, H2AC21, CTH, C19orf53, DOCK2, REEP4, RBIS, UBTD1, NOTCH2NLA, RPL23, CTNNBIP1, CTNND2, AAGAB,
SH3BP5, LRRC41, MAP3K2, POM121C, RANBP3, DLK2, AHCTF1, HEMGN, GPATCH4, FAM187A, GAA, PHAX, AFG3L2, MAEA, PLA2G7, FAM162A, TRPM1, SPINK13, CCDC88A, MYDGF, PRPF4, ZXDC, CCR10, IL17D, BSG,
ASB3, EIF3L, ADARB2, C1orf53, ZNF250, CSK, SMOX, ZFYVE28, CORO1B, H2BC12, FAM43A, CEMP1, KLHL12, ZPR1, HSPA12A, SYNC, CCDC181, LRRC14, TXNL4A, TSPAN17, MTERF3, RAC3, SLFN13, PLEKHA3, SIT1,
TBL1XR1, FGD3, AUTS2, ARF1, RUNDC1, PRDM15, EMC3, ST7L, ENPP5, ANK2, ZFYVE9, FBXO21, ODR4, VPS25, PBXIP1, NAB2, DPP8, ZBTB5, SORL1, PGPEP1, GRIN2B, TTF1, ENTPD4, AGRN, PTBP1,
UBASH3B, HERC4, CYTH1, FJX1, PJVK, CDK5R2, SF3B1, IDH3B, SLC13A3, TUBB4B, CHRM1, CPT2, ZCCHC24, SMCO4, MSMP, ZNF813, SLC39A9, SUGT1, XXYLT1, MAP3K3, TMEM50A, KAT2B, PCLO, AXDND1, HAUS2,
NSD1, CSRNP3, MAP3K9, SYT4, ETV3, CDC6, PRKAA2, ERI2, BCOR, PPP2R5E, NME9, EPB42, ANKEF1, ARHGAP29, ZNF488, PABPC1L, ITGB8, MYO5C, FAM8A1, RBMX2, CMC4, CNOT2, ZNF549, ZNF446, TUBA4A,
CNPY3, NUDT21, CD302, SDCBP, RTN4, LMCD1, DNAJC24, WBP1, ZNF776, GKAP1, ATP9B, C3orf62, ENAH, PHC2, EDF1, SLX4IP, UHRF1, NDUFB8, ERGIC1, TEX30, SELENOS, CRAMP1, SLC10A3, ANKRD17, CPNE3,
CLDN23, STX8, DFFB, RCN1, ZSCAN2, ZDHHC23, XRCC6, VAT1, SNAPC5, NDEL1, SNX9, POLR3G, ZNF738, CASZ1, HMGA2, FCHO1, PRTG, POP5, ENO4, BMP2K, STAM, NOC4L, SLC25A5, RPS6KA5, TAF4B,
CYLD, SCP2, KCTD9, GRPEL2, CUL2, PI4K2B, STEAP2, MRE11, ZNF10, NPHP1, SHOC1, PIP4P2, GDF9, IMPDH1, PCNX2, GID4, NADSYN1, PLEKHG1, NUDT3, CNTFR, OAZ1, SLC25A19, IGLV1-51, RASSF4, TMEM38A,
NCSTN, ZCCHC7, SCNN1A, HACL1, KLHL2, AZU1, MTAP, TNIP1, PAPOLA, KAT7, FYB2, RWDD2B, C2orf76, CKLF-CMTM1, INSM1, RPL21, TENT5A, VMA22, KIFC3, EIF3B, ETFRF1, NMD3, CEP104, KLRG1, KATNB1,
CCRL2, BMAL1, CFAP65, PCBP2, CKM, IFFO2, NEU1, NOL10, WDR45, P2RX5, CDC25B, LYRM4, PHF11, ARHGAP26, KIF2C, LDLRAD4, RSPRY1, LRRC74B, NOP58, CIMAP1C, PGAM5, ARF3, TM2D3, PTGR1, MED15,
PLCD3, RPS13, MECOM, ERCC4, EPOP, ANKRD28, ZUP1, SPN, TRAF3IP3, MMD, RNF224, EGR3, KDM6B, H1-10, ATP10D, GRK1, NPM1, CCSER2, TRIM16L, SLC9A2, IGF2BP1, YARS2, UBE3C, COL25A1, FGF13
